Alcohol Abuse
Homo sapiens, Harmonizome dataset DisGeNET Gene-Disease Associations

A substance abuse that involves the recurring use of alcoholic beverages despite negative consequences. (Human Disease Ontology, DOID_1574)

Link: https://www.disgenet.org/browser/0/1/0/C0085762
Set type: disease
Association: gene-disease associations curated from genetic association studies
Measurement: genetic association by data aggregation from genome-wide association and other genetic association studies

Genes (154):
ABO, ACE, ADH1B, ADH1C, ADH4, ADH5, AFP, AGRP, AKR1A1, AKT3, ALDH1A1, ALDH2, ANKK1, ANXA4, APOE, ARTN, AVP, BDNF, BMAL1, BMAL2, BMP2, CACNA1C, CCHCR1, CCK, CCKAR,
CCND1, CD14, CD81, CDK20, CHRNA3, CHRNA5, CLOCK, CNR1, CNR2, COMT, CRH, CRHR1, CRP, CTRC, CYP2E1, CYP3A4, CYP3A5, CYP4F3, DAPK1, DDX53, DRD2, DRD3, DRD4, EGFR, ENG,
ERCC1, F2, FAAH, FKBP5, FN1, FSHB, FTO, FYN, FZD4, GABBR1, GABRA1, GABRA2, GABRB3, GABRG2, GAL, GALR1, GALR2, GALR3, GATA4, GGT1, GHSR, GINS2, GPHN, GPR151, GPRC6A,
HAMP, HCRTR1, HDAC2, HFE, HPX, HTR1A, HTR1B, HTR2A, IFNL3, IGF1, IL10, IL17A, IL6, KCNJ6, LDLR, LEP, LGR6, LHB, LPAR3, MAOA, MARCHF11, MCM5, MGMT, MMP1, MMP2,
MMP9, MPDZ, MRGPRX1, MRGPRX3, MRGPRX4, MYC, NCAN, NFE2L2, NPC1L1, NPY, NPY2R, NPY5R, NR3C1, OPRL1, OPRM1, OXER1, OXTR, PCSK9, PDE4A, PDE4B, PDYN, PENK, PHGDH, PITX2, POMC,
RPL18A, SELENBP1, SHBG, SIRT1, SLC17A5, SLC6A3, SLC6A4, SMAD2, SMS, SNCA, SPACA9, SPG21, SPI1, TACR1, TACR3, TAS2R16, TAS2R38, TBX19, TF, TFRC, TGFB1, TKT, TLR2, TLR3, TLR4,
TNF, TPH2, UROD, XDH
